Organism: Homo sapiens
Source: CellMarker 2.0
Tissue: Lymph
Condition: Activated B-cell like——Diffuse large B cell lymphoma (ABC DLBCL)

Marker genes (10):
- CCDC50 (coiled-coil domain containing 50): experiment (PMID 32444689)
- CREB3L2 (cAMP responsive element binding protein 3 like 2): experiment (PMID 32444689)
- CYB5R2 (cytochrome b5 reductase 2): experiment (PMID 32444689)
- FOXP1 (forkhead box P1): experiment (PMID 32444689)
- IRF4 (interferon regulatory factor 4): experiment (PMID 32444689)
- LIMD1 (LIM domain containing 1): experiment (PMID 32444689)
- PIM2 (Pim-2 proto-oncogene, serine/threonine kinase): experiment (PMID 32444689)
- RAB29 (RAB29, member RAS oncogene family): reported as RAB7L1; experiment (PMID 32444689)
- SH3BP5 (SH3 domain binding protein 5): experiment (PMID 32444689)
- TNFRSF13B (TNF receptor superfamily member 13B): reported as TACI; experiment (PMID 32444689)

Cell type: Cancer cell, Lymph, Activated B-cell like——Diffuse large B cell lymphoma (ABC DLBCL)
Cell Ontology: CL:0001064
Papers: Combining gene expression profiling and machine learning to diagnose B-cell non-Hodgkin lymphoma. Blood cancer journal 2020 (PMID 32444689)
